ZBTB17 (zinc finger and BTB domain containing 17)
Homo sapiens, ChEA3 tissue library, adipose

Content: genes co-expressed with the factor in samples of this tissue

Co-expressed genes (300):
SGTA, TRMT2A, LRRC45, CORO1B, E4F1, GMEB2, DDX54, AXIN1, POLRMT, FZR1, SCYL1, CSNK1G2, DUS3L, NOC4L, CAPN10, RABL6, PFKL, GPS1, NELFB, KATNB1, CEP131, ZNF282, HSPBP1, HMG20B, TBL3,
FBF1, CCDC22, ESS2, CIAO3, DHX34, ZNRD2, INTS11, SGSM3, COPE, RHBDD3, RABEP2, PPAN, SCRIB, PGLS, NTHL1, KEAP1, PANK4, RBM10, RNF126, ATP13A2, YJU2, LRWD1, TMEM161A, GALK1, TRMT1,
ZNF446, LMF2, UBXN6, UBE2J2, FAAP100, MAP3K10, NDOR1, DUS1L, MBD3, FUZ, KLHL17, DVL1, TAB1, ALDH16A1, ARFRP1, TRMT61A, ATAD3B, SLC49A3, CTBP1, NCAPH2, OGFR, TSSC4, MIB2, RNF40, NECAB3,
FARSA, RHOT2, PRMT1, APBA3, ZGPAT, SELENOO, CTB-50L17.10, FBXW5, ZNF787, DAZAP1, TOM1, ZFPL1, GUK1, CLTB, GSTP1, PUF60, CCDC61, SIRT6, ASL, MIIP, STRN4, CACTIN, EVI5L, PTOV1, ENTPD6,
IRF2BP1, BAD, HGS, SLC75A1, FCSK, THOP1, JOSD2, YIPF2, TOP3B, LRSAM1, STK11, ABHD17A, SCAND1, CPTP, CAVIN3, ADCK5, MED24, PEX11G, EXOSC5, DAPK3, TUBGCP2, RNH1, GAK, RBM42, TRIM28,
MRPL4, NAPRT, ABHD16B, SCAP, RFXANK, ATP13A1, PUSL1, PPP4C, MUS81, ZDHHC1, LONP1, PTDSS2, SBF1, EPN1, RPUSD1, NUBP2, KRABD3, NECTIN2, GTF2F1, LRFN4, DHX37, RANBP3, SSBP4, SCNN1D, PPP1R3F,
CAPN15, ASPSCR1, IMP4, MON1A, DHX30, FASTK, ATAD3A, TRABD, TARBP2, C1orf159, NR1H2, PHRF1, FKBP8, PPP1R26, DCAF15, TSEN34, ARMC6, INPPL1, RTKN, ADRM1, KIAA2013, SNAPC4, PPP2R1A, LENG1, UBE2M,
RFNG, MLST8, TOR2A, PIGQ, RAB40C, AP2A1, BTBD2, HEXIM2, THOC6, ATG4B, PIAS4, MPG, ZNF768, SHB, CDC34, ZNF205, DGCR2, ZFPM1, B3GAT3, CTDP1, TYK2, TEX264, STRA13, MCRIP1, TWF2,
TMED1, TXNRD2, NCLN, DEAF1, FBXL15, DPP7, UCKL1, CHLSN, GTPBP6, NDUFV1, SPOUT1, PSMB10, ZNF74, PPP1R37, TMUB1, CHMP1A, DNAJC5, JMJD4, PPP6R1, PPP1R12C, DDRGK1, CCDC124, FLII, ZBTB47, ZNF775,
PES1, PPP1R16A, SLC38A10, NT5C, PLCB3, ZNF598, ZNF672, ZNF524, LEMD2, BCL7C, MRPL28, IKBKG, DDX41, CCDC102A, DOHH, LYPLA2, AP5Z1, GNB2, ARHGEF18, PRXL2B, RABAC1, ECSIT, TBC1D10A, TCF3, TMEM115,
INTS1, TIMM13, TMEM129, XAB2, TMEM223, TMEM250, LMF1, POLD1, IMPDH1, TMEM147, ANTKMT, WDR83, LZTR1, TCEA2, ALG12, RANGAP1, TMEM175, TELO2, NELFA, TRIP6, FAAP20, C8orf82, TRAF7, CFAP410, SAMD1,
TP53I13, DBNL, CEP170B, MRM1, ENTR1, SCAMP3, GNA11, ZNHIT2, RUVBL2, DDA1, MAP2K2, LRP3, RBCK1, IDUA, MRPL38, DMPK, PAXX, DENND6B, CLCN7, NOC2L, TSC22D4, TRIM11, HDAC10, TFPT, RUSF1
